6-phosphofructokinase complex
Canis lupus familiaris, Gene Ontology annotations

A protein complex that possesses 6-phosphofructokinase activity; homodimeric, homooctameric, and allosteric homotetrameric forms are known.

Identifier: GO:0005945
Parent terms: is a transferase complex, transferring phosphorus-containing groups; part of cytosol
Aspect: cellular component
Evidence codes: IBA biological aspect of ancestor; IEA electronic annotation

Genes annotated directly (4):
- A0A8I3PH64: part of, IEA
- PFKL (phosphofructokinase, liver type): part of, IEA
- PFKM (phosphofructokinase, muscle): part of, IBA; IEA
- PFKP (phosphofructokinase, platelet): part of, IEA
